MRPL19
Homo sapiens, miEAA, NPInter mature

microRNAs (11):
hsa-miR-194-3p, hsa-miR-19a-3p, hsa-miR-19b-1-5p, hsa-miR-205-3p, hsa-miR-224-3p, hsa-miR-522-3p, hsa-miR-551b-3p, hsa-miR-553, hsa-miR-589-3p, hsa-miR-92a-1-5p, hsa-miR-942-5p
